Organism: Homo sapiens
Source: GeneSigDB
Tissue: Leukemia
Study organism: Human
Platform: affy_U133Plus2
Source paper: PMID 20418243, SuppTable1a1

Genes (329):
AC040977.1, ACSL1, ACTR2, ADAM8, ADAM9, ADGRG3, AGFG1, AGO4, AGTPBP1, AKIRIN2, ALDH2, ALDOA, ALOX5, ALOX5AP, AMPD2, AP3S1, APAF1, APLP2, APOBEC3A, AQP9, ARG1, ARL8A, ARPC2, ARRB2, ASAH1,
ASAP1, ATG2A, ATP6AP2, ATP6V0B, ATP6V0C, ATP6V0D1, AZU1, B3GNT5, B4GALT5, BASP1, BAZ2A, BCL2A1, BCL6, BIN3, BPI, BRI3, C1orf162, C5AR1, CACUL1, CALM1, CARD19, CD2, CD302, CD48, CD55,
CD63, CDA, CDC42SE1, CEACAM8, CEBPB, CEBPD, CHD7, CHMP2B, CHPT1, CKAP4, CLDND1, CLEC4D, CLEC4E, CLEC7A, CMTM6, CPEB4, CPNE3, CREG1, CRISP3, CRTC2, CSGALNACT2, CSNK1D, CSTA, CTSD, CTSS,
CXCL8, CYBB, CYP4F3, CYRIB, CYSTM1, CYTIP, DEDD2, DEFA4, DENND3, DERL1, DNAAF4, DOK3, DYNLT1, EFHD2, EIF1B, ELANE, EMB, ENPP4, EREG, ERO1A, ERP44, EVI2B, FAM91A1, FBXO33, FCER1G,
FCN1, FGR, FKBP5, FMNL1, FOXN2, FOXO3, FPR1, FUT4, G0S2, GABARAPL1, GABARAPL3, GCA, GFOD1, GGNBP2, GNAI2, GPI, GPR160, GPR27, GPSM3, GRK2, GRK6, GRN, GSN, GTPBP1, GUSB,
GYG1, HECA, HIF1A, HNRNPL, IFI30, IFNGR1, IFNGR2, IL10RA, IL17RA, IL18RAP, IL1R2, IQSEC1, IRAK3, IRF8, IRS2, ITGAM, ITGB2, ITPRIP, IVNS1ABP, JDP2, JMJD6, KLF13, LAPTM5, LCN2, LGALS3,
LILRA2, LITAF, LTF, LYN, LYZ, MAFG, MAP2K1, MAP2K3, MAP3K2, MAP3K3, MAPK14, MAPKAPK2, MBD2, MCEMP1, MCL1, MFN2, MINK1, MIR22HG, MKNK2, MKRN1, MMP8, MMP9, MNDA, MPO, MSRB1,
MTF1, MTMR14, MTMR3, MXD1, MYH9, MYO1F, NAMPT, NAMPTP1, NCF1, NCF2, NEAT1, NECAP1, NFIL3, NKG7, NPTN, NR4A2, OGA, OGFRL1, ORM2, OSBPL2, PAFAH1B1, PARP8, PCGF5, PELI1, PER1,
PFKFB3, PHC2, PHF1, PIK3IP1, PIK3R1, PIK3R5, PIP4P1, PLAUR, PLBD1, PLP2, PLSCR1, PNPLA2, PPP1CB, PPP2R5A, PPP3CA, PPP4R3A, PPP6C, PRDM2, PROK2, PSTPIP2, PTAFR, PTPRE, PTX3, PXN, QKI,
R3HDM4, RAB18, RAB1A, RAB27A, RAB31, RAB5IF, RAF1, RAP1A, RASSF2, RBPJ, RELT, RFLNB, RGCC, RGS2, RHOG, RHOQ, RILPL2, RIOK3, RIPK2, RNF144B, RNF149, ROCK1, RP11-304M2.2, RPS11, RSRC2,
S100A12, S100A6, S100P, SAMSN1, SAT1, SCPEP1, SDCBP, SEC14L1, SEC62, SERINC1, SERPINA1, SESN1, SLA, SLC15A4, SLPI, SMAP2, SMCHD1, SNX18, SNX2, SNX3, SOD2, SORT1, SP100, SPTLC2, SQSTM1,
SRGN, STK17B, STK4, STOM, STXBP2, SYAP1, SYNJ1, TACC1, TBK1, TCIRG1, TFE3, TGFB1, THBS1, THEMIS2, TIMP2, TLR2, TNFRSF1B, TOB1, TOR1AIP1, TOR1AIP2, TP53INP2, TPD52L2, TPM3, TREM1, TSPO,
TUBA4A, TXNIP, TYROBP, TYSND1, UBE2A, UBE2B, UBE2D1, UBE2D3, UGCG, ULK1, UPP1, USP15, USP3, USP8, VAMP3, VASP, VSIR, WDR26, WTAP, YOD1, YPEL2, YPEL3, YPEL5, ZBTB43, ZBTB7A,
ZDHHC7, ZFP36, ZNF281, ZYX

Signature: Leukemia_Chiaretti10_405genes
Supplemental Table1a: Differentially expressed genes between Myeloid-like patients Only genes with a fc >1.5 in both comparison and expression >300 in at least one group are reported.
